Organism: Mus musculus (genes given as human orthologs)
Source: Harmonizome dataset MPO Gene-Phenotype Associations
Set type: phenotype
Association: gene-phenotype associations from phenotyping studies of knockout mice
Measurement: association by various assays depending on phenotype

Genes (12):
ATP4A, ATP4B, CCKBR, GAST, HRH2, IL6ST, KCNE2, KCNQ1, MCOLN1, NKX6-3, SLC26A9, TRIM50

Set: increased stomach ph
change in the function of the secretory and buffer systems of the stomach that control the relative acidity or alkalinity, such that the acidity is decreased, as indicated by the decreased concentration of hydrogen ion (Mammalian Phenotype Ontology, MP_0008006)
Link: http://www.informatics.jax.org/searches/Phat.cgi?id=MP:0008006
